regulation of mRNA stability involved in response to oxidative stress
Candida parapsilosis CDC317, Gene Ontology annotations

A process of regulation of mRNA stability that is involved in a response to oxidative stress.

Identifier: GO:2000815
Parent terms: is a regulation of mRNA stability involved in response to stress; part of response to oxidative stress
Aspect: biological process
Evidence codes: IEA electronic annotation

Genes annotated directly (1):
- NAM7 (ATP-dependent RNA helicase): acts upstream of or within, IEA
